Organism: Xenopus laevis
Source: Gene Ontology annotations
Aspect: biological process
Evidence codes: ISS sequence or structural similarity

Genes annotated directly (1):
- kif19.S (kinesin family member 19 S homeolog): acts upstream of or within, ISS

GO term: axonemal microtubule depolymerization
The removal of tubulin heterodimers from one or both ends of an axonemal microtubule. An axonemal microtubule is a microtubule in the axoneme of a cilium or flagellum; an axoneme contains nine modified doublet microtubules surrounding a pair of single microtubules.
Identifier: GO:0060404
Parent terms: is a cytoplasmic microtubule depolymerization; is a cilium disassembly
